Organism: Rattus norvegicus
Source: Rat Genome Database disease ontology annotations
Evidence codes: ISS sequence or structural similarity

Genes annotated directly (1):
- Neurod1 (neuronal differentiation 1): ISS from MouseDO

Disease: type 1 diabetes mellitus 7
A type 1 diabetes mellitus that has material basis in mutation of the locus at chromosome 2q31.
Identifier: DOID:0110746
Synonyms: IDDM7; insulin-dependent diabetes mellitus 7; T1D7
Parent terms: is a type 1 diabetes mellitus
